# mitochondrial inner membrane presequence translocase complex

Organism: Homo sapiens
Source: Harmonizome dataset COMPARTMENTS Text-mining Protein Localization Evidence Scores
Set type: cellular component
Association: protein-cellular component associations from automated text-mining of biomedical literature
Measurement: association by text-mining

The protein transport machinery of the mitochondrial inner membrane that contains three essential Tim proteins: Tim17 and Tim23 are thought to build a preprotein translocation channel while Tim44 interacts transiently with the matrix heat-shock protein Hsp70 to form an ATP-driven import motor. (Gene Ontology, GO_0005744)

Genes (22):
TIMM23, TIMM50, DNAJC19, PAM16, TIMM44, TIMM17A, DNAJC15, TIMM22, TOMM40, TIMM17B, TIMM13, CDK19, HSPA4, TIMM8A, CDK11A, MPV17, CD74, DHFR, HSPA9, HSPD1, TOMM20, OPA1
